RSF1-IT1
Homo sapiens, Enrichr library lncHUB lncRNA Co-Expression

Set type: genes whose expression correlates most with the named gene across public RNA-seq samples
Resource: https://amp.pharm.mssm.edu/lnchub/

Genes (100):
- BDP1 (BDP1 general transcription factor IIIB subunit)
- SPDYE6 (speedy/RINGO cell cycle regulator family member E6)
- PHIP (PHIP subunit of CUL4-Ring ligase complex)
- HYCC2 (hyccin PI4KA lipid kinase complex subunit 2)
- TNRC6B (trinucleotide repeat containing adaptor 6B)
- TSSK4 (testis specific serine kinase 4)
- ATM (ATM serine/threonine kinase)
- GPR52 (G protein-coupled receptor 52)
- INO80D (INO80 complex subunit D)
- ZNF800 (zinc finger protein 800)
- OR1L6 (olfactory receptor family 1 subfamily L member 6)
- SLC60A2 (solute carrier family 60 member 2)
- TAS2R4 (taste 2 receptor member 4)
- SPDYE16 (speedy/RINGO cell cycle regulator family member E16)
- POU5F2 (POU domain class 5, transcription factor 2)
- EBLN2 (endogenous Bornavirus like nucleoprotein 2)
- RO60 (Ro60, Y RNA binding protein)
- CEP295 (centrosomal protein 295)
- OCLM
- ZNF782 (zinc finger protein 782)
- ZNF460 (zinc finger protein 460)
- LCOR (ligand dependent nuclear receptor corepressor)
- TAS2R46 (taste 2 receptor member 46)
- REL (REL proto-oncogene, NF-kB subunit)
- TYW5 (tRNA-yW synthesizing protein 5)
- KMT2C (lysine methyltransferase 2C)
- MPHOSPH9 (M-phase phosphoprotein 9)
- N4BP2 (NEDD4 binding protein 2)
- TET2 (tet methylcytosine dioxygenase 2)
- PUS7L (pseudouridine synthase 7 like)
- SUMO4 (small ubiquitin like modifier 4)
- ZNF141 (zinc finger protein 141)
- RIF1 (replication timing regulatory factor 1)
- SMG1 (SMG1 nonsense mediated mRNA decay associated PI3K related kinase)
- MIS18BP1 (MIS18 binding protein 1)
- ZNF852 (zinc finger protein 852)
- ZMYM6 (zinc finger MYM-type containing 6)
- ZNF724 (zinc finger protein 724)
- USP34 (ubiquitin specific peptidase 34)
- UBN2 (ubinuclein 2)
- NFAT5 (nuclear factor of activated T cells 5)
- ZNF451 (zinc finger protein 451)
- AGO3 (argonaute RISC catalytic component 3)
- NKTR (natural killer cell triggering receptor)
- GDAP2 (ganglioside induced differentiation associated protein 2)
- WDPCP (WD repeat containing planar cell polarity effector)
- ZBTB37 (zinc finger and BTB domain containing 37)
- TAS2R50 (taste 2 receptor member 50)
- TAS2R30 (taste 2 receptor member 30)
- ATXN3 (ataxin 3)
- ZNF292 (zinc finger protein 292)
- VPS13C (vacuolar protein sorting 13 homolog C)
- HELZ (helicase with zinc finger)
- SPDYE8 (speedy/RINGO cell cycle regulator family member E8)
- BAZ2B (bromodomain adjacent to zinc finger domain 2B)
- CCDC7 (coiled-coil domain containing 7)
- ZNF808 (zinc finger protein 808)
- ZNF573 (zinc finger protein 573)
- SPDYE2 (speedy/RINGO cell cycle regulator family member E2)
- ZNF207 (zinc finger protein 207)
- SPDYE9 (speedy/RINGO cell cycle regulator family member E9)
- TAS2R31 (taste 2 receptor member 31)
- GCNT7 (glucosaminyl (N-acetyl) transferase family member 7)
- ATAD5 (ATPase family AAA domain containing 5)
- TAS2R43 (taste 2 receptor member 43)
- SPDYE2B (speedy/RINGO cell cycle regulator family member E2B)
- ZNF81 (zinc finger protein 81)
- RBM12B (RNA binding motif protein 12B)
- INTS6 (integrator complex subunit 6)
- ZNF26 (zinc finger protein 26)
- RC3H1 (ring finger and CCCH-type domains 1)
- ABHD18 (abhydrolase domain containing 18)
- ZNF506 (zinc finger protein 506)
- USP45 (ubiquitin specific peptidase 45)
- HELB (DNA helicase B)
- ATAD2B (ATPase family AAA domain containing 2B)
- TAS2R20 (taste 2 receptor member 20)
- NPIPB9 (nuclear pore complex interacting protein family member B9)
- ZNF124 (zinc finger protein 124)
- BTBD18 (BTB domain containing 18)
- SPDYE1 (speedy/RINGO cell cycle regulator family member E1)
- BRWD1 (bromodomain and WD repeat domain containing 1)
- ARID1B (AT-rich interaction domain 1B)
- ANKRD36 (ankyrin repeat domain 36)
- ANKRD36B (ankyrin repeat domain 36B)
- ANKRD44 (ankyrin repeat domain 44)
- ANKRD61 (ankyrin repeat domain 61)
- N4BP2L2 (NEDD4 binding protein 2 like 2)
- ZNF518A (zinc finger protein 518A)
- TAS2R13 (taste 2 receptor member 13)
- TAS2R19 (taste 2 receptor member 19)
- MYSM1 (Myb like, SWIRM and MPN domains 1)
- TMPPE (transmembrane protein with metallophosphoesterase domain)
- BIRC6 (baculoviral IAP repeat containing 6)
- ZNF66 (zinc finger protein 66)
- C6orf163 (chromosome 6 open reading frame 163)
- SPDYE5 (speedy/RINGO cell cycle regulator family member E5)
- C11orf65 (chromosome 11 open reading frame 65)
- SHPRH (SNF2 histone linker PHD RING helicase)
- ANKAR (ankyrin and armadillo repeat containing)
